Organism: Mus musculus
Source: MSigDB 2026.2.Mm, GO biological process

Members (5):
Acsl4, Agtr2, Atp5pf, Cyp4f15, Hrh2

Gene set: GOBP_NEGATIVE_REGULATION_OF_ICOSANOID_SECRETION
negative regulation of icosanoid secretion
Exact source: GO:0032304
